PMC6335102 F8
Homo sapiens, Enrichr library PFOCR Pathways 2023

Study: PMC6335102
Set type: genes read from a pathway figure of a published paper
Resource: https://pfocr.wikipathways.org/

Genes (13):
ATR, FGF2, EGFR, NOX4, SIRPA, RHOA, TRPC1, ADAM17, NAMPT, MMP9, MTOR, TRPC4, SRC
